Organism: Homo sapiens
Source: Enrichr library Virus-Host PPI P-HIPSTer 2020
Set type: human proteins that interact, or are predicted to interact, with a virus or viral protein
Resource: http://phipster.org/

Genes (18):
BAG3, CBFB, CTNNB1, YWHAQ, SLX4, YWHAB, YWHAE, SRC, ATM, SFN, BCL6, ZBTB16, YWHAH, YWHAG, GRB2, STAT1, YWHAZ, STAT3

Gene set: Human immunodeficiency virus vif protein (gene: vif)
